Organism: Homo sapiens
Source: Enrichr library Jensen COMPARTMENTS
Set type: proteins located in a subcellular compartment
Resource: http://compartments.jensenlab.org/

Genes (199):
IGFBP7, LAMA5, HES3, DLGAP1, 45S, YARS1, TRIM24, RCN1, VEGFB, FBXO5, COL4A2, SOX8, MED14, ROBO3, SPARC, BMPER, POM121, PDIA6, PROC, FBLN2, ABCA7, CARMIL2, WNK2, RIMS3, CBLN1,
CSMD1, PDLIM5, CILP2, SNCG, MARVELD3, IFT122, MYOM1, TRIM58, NIM1K, KHK, TMC1, SFTPD, TECTB, PTPRT, TBL1XR1, VWF, S100A9, TAMALIN, C1QB, MFAP2, SNX10, TLN2, FBN1, CD5L, SBSN,
ITGA2B, PRAME, MMP25, LILRB2, CGNL1, CHD6, EGFL7, SH2D3A, IGDCC4, TRIM2, MYL11, CTHRC1, LAMA1, LOXL1, SELP, EPN1, CCL26, MMRN1, CDH23, MMRN2, PPIB, FBN2, EMID1, EMILIN1, VIT,
LY6G6F, HDGF, AKAP4, LGALS9, EVPL, SRPX, CHST2, EXOSC10, GAK, MEGF6, LOX, WDR72, TLX3, ZNF398, SUB1, TRIM33, NID2, FOXC2, TIE1, THBS1, TM6SF1, PMS1, PLCL1, SRPX2, F5,
EGFL6, CNN1, ADAM9, COX5A, CIDEA, IFI27L1, PPBP, POU4F3, RAB31, FLT4, CLEC3B, PLA2G7, PDE6C, SNCA, IFIH1, POMT1, ITGA11, HLA-DQA1, ADGRE2, MTSS1, CALU, NRP1, FBLN5, FCN1, SOX17,
NAGLU, EGFL8, MATN3, CCDC80, CLUL1, ADD2, PF4, POSTN, EMILIN2, CRTAP, EDIL3, CGN, SEMA7A, MAPK11, MMP28, EFNA1, EPYC, RAP2A, A2ABN6, SMCHD1, SOX18, KLKB1, SNRNP70, NRP2, NALF1,
RCN2, PCDH19, CRYM, ELN, TREM2, AMHR2, SCUBE2, TNIK, LPIN2, TNXB, FGF19, MYL12B, BLK, LAYN, RALGDS, SALL1, CLPTM1, NPTN, EFEMP2, GLYAT, MORC3, DCTN1, TGFB1, CMBL, PROX1,
PLAU, PRSS1, CNGA3, C1QC, MFAP5, ATP6AP2, LPCAT1, MYL12A, BGN, RO60, LTBP1, LGALS13, FANK1, ATAT1, MMP24, PCDH15, PRDX2, LINC-ROR, EGF, COL4A1, ZBTB14, TWSG1, TNC, HES5

Set: Protein complex involved in cell-matrix adhesion
